Lamellipodium
Homo sapiens, Harmonizome dataset COMPARTMENTS Text-mining Protein Localization Evidence Scores 2025

A thin sheetlike process extended by the leading edge of a crawling fibroblast; contains a dense meshwork of actin filaments. (Gene Ontology, GO_0030027)

Link: http://amigo.geneontology.org/amigo/term/GO:0030027
Set type: cellular component
Association: protein-cellular component associations from automated text-mining of biomedical literature
Measurement: association by text-mining

Genes (1000):
CDC42, RHOA, WAS, CFL2, AKT1, HCLS1, CTTN, VCL, WASL, VASP, WASF2, MYH14, SRC, FN1, TLN1, TLN2, FSCN1, PTK2, TIAM1, EGF, PFN1, WASF1, FZR1, PFN4, PFN3,
LIMK1, BCAR1, CDH17, BAIAP2, EZR, ZYX, FLNA, MSN, RHOG, PIK3CA, PIK3CB, PIK3CG, CLSTN1, RAPH1, DOCK1, RABIF, ARPC2, RAC2, RDX, ABI1, VAV1, VAV2, DIAPH3, NCK1, RHOC,
CTNNB1, GSN, WASF3, FMNL2, SCIN, CDH2, BRK1, CRK, ARHGDIA, ROCK1, IQGAP1, ARHGAP35, PLEK2, FLNB, PLEK, MCF2, ARHGEF2, EGFR, NCKAP1, GAPDH, TGFB1, FLNC, MMP14, FBF1, RTKN,
RHOB, MMP9, CD44, CDH5, MAPK3, VTN, FMNL1, ARPC3, SNAI1, PREX1, NCKAP1L, CDC42BPA, CXCL12, WIPF1, ILK, ARF6, SSH1, PTK2B, ARPC1B, SLCO6A1, CYFIP2, MMP2, MYC, EPS8, PAK4,
ITGB1, APBB1IP, ARHGEF6, SH3PXD2A, GRB2, CTNND1, NEXN, CARMIL1, PTEN, ARPC5, GIT1, FYN, ABI2, CYFIP1, ACTR2, ERBB2, SNAI2, PXDN, TP53, PXDNL, FHOD1, PIK3C3, TJP1, ICAM1, SEMA3A,
MTOR, ARHGAP1, ROCK2, CXCR4, ACTG1, VAV3, ACTN4, ARHGAP24, DOCK2, TWF2, GP6, SLC9A1, DNM2, SYK, ARHGEF1, NGF, LCP2, CCND1, CALM3, WHAMM, TWF1, ZEB1, EVL, CAV1, JUN,
KDR, STAT3, CALML5, CALML4, MTSS1, CALML3, CALML6, GSK3B, JMY, TRIP10, SCRIB, LASP1, TMOD4, INS, CORO1B, RHOU, DIAPH1, ACTN1, NTN1, DAAM1, RHOQ, SLTM, CAPZA1, ITSN1, CAPZA2,
ABL1, TNF, RAB5A, ENAH, ARHGEF12, ITGA5, HIF1A, GIT2, ACTR3, MYO10, ITGB3, LIMK2, BAIAP2L1, ARHGEF4, RND3, PLCG1, CLIP1, MYL2, CSK, MAPRE3, RALA, CRKL, MAP2K1, FGF7, SRGAP1,
AMPH, PLAU, RAB11A, PARVA, IL6, INPPL1, CASP3, PECAM1, SRF, PLEC, IL1B, ARHGEF28, ITGA2, IGF1, NEDD9, FNBP1, FGF8, ARHGEF11, LYN, VCAM1, MYH9, DOCK3, FGF10, PTPN11, EFNA1,
SHC1, ARHGAP22, PALLD, TOX4, WDR1, CCL2, LIMA1, ITGB2, EPHA1, TMSB4X, ACTA1, ARHGAP31, PTPN12, ECT2, SRGAP2, STARD13, FGF4, PRKACB, INF2, CDK5, PRKCA, PDXP, BIN1, PRKACG, FGF17,
LGALS4, FGF18, FGF9, FGF3, FGF16, TWIST1, FGF6, CXXC1, FGF20, NTRK1, ITSN2, FGF22, SOS1, FGF5, PPP1R12A, SELENOP, SPATA13, NCKIPSD, CORO1C, NF2, DOCK8, SH3PXD2B, TGFB1I1, ZAP70, DBN1,
TMOD3, CORO1A, CD4, CXCL8, CBL, FERMT3, BDNF, CARMIL2, ESR1, RHOJ, FNBP1L, MYO5A, VWF, MYLK3, FERMT2, MYL9, WNT5A, PTPRC, RRAS, STMN1, LCK, EFHD2, CD2AP, CD8A, EPHA2,
PRKCZ, PARVB, ITGAV, PDGFRB, KALRN, CYRIB, ARPC1A, S1PR2, SDC4, SLIT2, DIAPH2, BRAF, LIMS1, IFNG, TIAM2, NCK2, ZEB2, DSTN, PLCG2, SPHK1, UTRN, TRPM7, RHOH, MACF1, FGD4,
ARAP3, RND1, ANXA5, ARPIN-AP3S2, BCL2, MYO9B, CSF1, CCL19, TMOD1, FGD1, RHOV, ELMO1, EFNB1, PIEZO1, GNA13, PPFIA1, GNA12, NRG1, SHH, ARF1, RHOF, MYL12B, ELMO2, PRKD1, MYH10,
PFKFB3, RUNX2, BGLAP, S1PR3, ABLIM1, EFNA5, ITGB4, EFNB2, RND2, PLAUR, MAPK8, SWAP70, COBL, CCDC88A, GP1BA, CHN1, RIPK2, RALGDS, GMFG, ROBO1, BCAR3, ARHGDIB, NFKB1, MYO5B, MARCKS,
FMN1, MMP3, NECTIN1, DOCK4, MMP1, RPS6KB1, RAP1A, RAP1B, HSPB1, EPB41, SMAD2, OCLN, AQP3, DPYSL2, ERLN, MAPK1, FGF13, IGF1R, MMP7, NES, GFAP, HSPB2, NPHS1, DVL1, BMP2,
SMURF1, TRPV4, CCR7, DOCK5, CCL21, RPS6KA1, DNAH8, MAP4K4, DBNL, RAB4A, TMOD2, SMAD4, SOX2, HRAS, AFDN, ITGAM, PLS3, LOX, AQP5, GNAQ, MICAL1, PTPN1, AFAP1L2, MYO1B, EFNA2,
ARHGAP5, RNASE3, FBLIM1, GABBR2, MYOCD, ARHGDIG, ARHGEF26, NRP1, HSPB3, PROM1, S100A4, FSCN3, CLASP2, TGFA, IL2, ARRB2, ANXA2, RAP2B, CDK1, YAP1, ITGA6, MYH2, MYO5C, ARF3, IL4,
ARHGAP17, NHERF1, F2R, KANK1, RAB11FIP1, ROBO2, BUB1B-PAK6, DLL4, IL10, CD34, IQGAP2, THBS1, TEK, TCHP, EFNB3, SYNJ2, HDAC6, EEA1, NOTCH1, ERBB3, GJA1, BCR, PHLDB2, AGXT, CTNNA1,
PLXNA1, CCN2, CXCR2, PARVG, HSP90AA1, ENTPD3, DOCK10, RACK1, ITGB1BP1, HCK, FLT1, FGFR1, PODXL, LGALS3, SERPINE1, DOCK9, EPHA4, STIM1, CAPN2, LRPAP1, CLASRP, ADD1, PI3, ADD2, ARHGEF25,
DNM1L, SYNPO, ENTPD8, ADD3, RACGAP1, HSP90AB1, ACTR3B, ARHGEF18, ITGAL, TRPC6, PDGFRA, PLG, FYB1, DOCK7, EFNA4, ESPN, SSH3, FSCN2, PACSIN2, ACTR3C, EFNA3, EIF2AK3, TRIO, L1CAM, OCRL,
UNC5B, BAIAP2L2, EPHB2, CSF2, CREB1, TIMP1, ARRB1, CDK4, FAT1, ABL2, ITGA4, DIABLO, NCF1, AQP7, CYBB, MINDY4, ABI3, BCL2L1, GRB7, ASAP1, SMAD3, NRAS, P2RY12, SEMA3F, CCR2,
SPHK2, FOS, PRKD3, LAMP1, CDH11, VIM, IL1A, MPZ, VAMP3, MTSS2, LURAP1, CYTH2, IGF2BP1, CD28, INSR, SDC1, PRAC1, SVIL, CD47, FCER1G, PPP3CA, LPAR1, VANGL2, F11R, RAB8A,
ARHGAP29, ICAM2, THY1, CD151, TRPC1, PROC, AKT2, MRTFA, CYTH1, PF4, KNG1, WNT11, SELE, TPM2, ARAP1, TPM1, YWHAZ, AFAP1, PLXNB1, PLXND1, SEPTIN7, CSF1R, PFN2, TIMP2, GAP43,
CLTC, ITGA3, TGFBR1, CLEC1B, RICTOR, CDKN1B, DNM1, NHSL1, NAA80, RALB, AQP9, SNX9, RHOBTB1, TLR4, FMN2, NTRK2, CDKN2A, MAP1B, FES, POU5F1, ARHGEF10, PRICKLE1, AMOT, LPP, CCL5,
PGR, SSH2, CIB1, TFRC, ARHGEF7, RASGRP2, PREX2, DST, PTS, HSPG2, SEMA3E, SLC2A1, CARMIL3, DES, CALD1, NANOG, MAPK14, S1PR1, CDPF1, DDR1, TNS1, HBEGF, MAPRE1, ENTPD1, NCF2,
CYTH3, SELL, MAPK12, SOS2, RAB21, ANGPT1, CLTCL1, TGFB2, RASGRP1, NGEF, MAPK11, RPS6KA3, TGFBR2, MYO18A, SEPTIN9, MAPKAPK2, CA9, PTPRA, KRT14, REPS1, RASSF3, FERMT1, SHTN1, CYCS, PGK1,
ORAI1, BTK, ITGA2B, DCX, EXOC2, PLD2, LATS1, CAPZB, WNT3A, KCNN4, PKM, ERVW-1, SH3KBP1, BAX, H3-3B, OPHN1, CD63, SEMA6A, PCNA, TNFSF11, TMEM97, H3-4, RAPGEF1, H3C7, MARK2,
GLB1, DGKZ, H3-5, H3-7, H3C13, ENG, KRT8, NEO1, PDPN, STK11, CRY2, NPHS2, AXIN1, SPNS1, CD274, PCDH11X, ARFIP2, PATJ, CLDN7, ARHGEF19, DLC1, MYO1E, SPARC, EPHB4, DHX8,
PTGS2, BIRC5, CD82, NANOS3, RAPGEF3, BSG, SOX10, RET, FLT4, MYO1F, TUBB3, RAB13, SPTAN1, KRT18, NCAM1, GOLGA2, ERBB4, MAG, CCNL2, H2BC21, P2RY2, NOX1, CD36, ROBO4, RHOT1,
ARHGEF16, IQSEC1, PMCH, NDUFAB1, PKN1, SCARB1, SEMA3B, MTPN, VEGFC, EIF4E, SCYL3, CDK2, FGR, DPYSL3, NEB, APP, TPM4, ADAM17, NTF3, MMP13, POTEF, PIP5K1C, SYNE3, ITPKA, PLXNA2,
MDM2, EXOC7, FGD3, DSCAM, FGFR2, KIT, DHX37, DVL2, ADAM10, CTBP1, AUTS2, SELPLG, PTPRB, KRIT1, CXCL1, AIF1, PPP1R9B, KANK2, ERVFRD-1, NOX4, PSTPIP1, VAMP7, CCNB1, PTPRJ, PIK3R1,
SEPTIN2, RAB27A, BMP4, CASP8, FOXO1, PPFIBP1, RELN, JAK2, PRG2, SCARB2, CD9, LOC124905743, ANLN, RPS6KA2, AXL, XIAP, PLXNA3, MIPEP, SYNE2, FCGR3B, ERV3-1, NUMB, CASP9, PRICKLE2, ISL1,
SOX9, NECTIN3, PARP1, CTRL, HSPA4, PALS1, GMFB, MAPT, MAPK13, TNS2, CRMP1, GAS7, CD24, SEMA4D, PARD3, CLDN1, PLXNA4, ACAP1, LMOD2, IGF2, INPP4B, MFN1, PPARG, S1PR4, TGFB3,
PRICKLE4, AQP12A, PRICKLE3, ARHGAP18, ARPC5L, MRC1, ARHGEF17, FGD5, TAGLN, INPP5D, CX3CR1, DGKA, LPAR2, PDGFB, FGF1, FPR1, NUMBL, LMNB1, KLF2, ARHGAP25, GTPBP4, PHGDH, GRK6, NFKBIA, ENPP2,
NF1, CTSS, FAT4, DAB2, CCR5, RAB35, DCC, GLI1, CXCL10, LYVE1, KIF5B, CX3CL1, KLF4, CTNND2, NEBL, EDN1, MYO9A, CD86, MFN2, C1D, FMR1, LRP6, CLASP1, TJP2, EPHA3,
FAT2, VANGL1, AURKA, PHACTR1, SORBS3, DCN, APOE, CD81, TPM3, RAP2A, GSK3A, KCNA3, RIN1, DOCK6, COL1A1, ARHGAP12, GOLPH3, SPIRE1, LMNA, LMOD3, COL18A1, MYO6, ITGA1, NFATC1, FZD7,
GIPC1, LMOD1, ATAT1, PRKG1, CDC42EP5, GRID2IP, VPS72, PTPRS, GRAP2, CCL3, EPAS1, EPS15, HIP1R, ANXA1, CD40, NGFR, MMP15, BMP7, NT5E, TNS3, NME1, RPTOR, SLIT3, S1PR5, MFSD2B,
CD68, CORO2A, EIF4EBP1, IBSP, ANK2, ITPR1, PLXNB2, RTN4, CD80, TSC2, CYTH4, RAPGEF4, EXOC8, NID1, PPP1R9A, FASLG, TRPV2, ACAN, PLS1, CYRIA, KIF3A, GRK4, RHOBTB2, ARHGAP15, EPCAM,
APBB1, ZNF395, FCHSD2, OMG, ERC1, CADM1, RPS6KB2, RAB6A, SEMA3C, AKAP12, CDC42BPB, ITGB5, TESK1, ITK, PLAT, CDH4, ANGPT2, ARHGAP4, ITGAX, ARHGAP21, AKAP13, DEPDC1B, ACTN2, LEF1, SLC2A4
